Organism: Homo sapiens
Source: Probes & Drugs

Targets (8):
- CLK1 (CDC like kinase 1): biochemical pActivity 7.3
- CLK2 (CDC like kinase 2): biochemical pActivity 6.15
- CLK3 (CDC like kinase 3): biochemical pActivity 5.13
- CLK4 (CDC like kinase 4): biochemical pActivity 7.38
- DYRK1A (dual specificity tyrosine phosphorylation regulated kinase 1A): biochemical pActivity 6.89
- DYRK1B (dual specificity tyrosine phosphorylation regulated kinase 1B): biochemical pActivity 5.82
- PIP4K2C (phosphatidylinositol-5-phosphate 4-kinase type 2 gamma): biochemical pActivity 6.55
- TDP1 (tyrosyl-DNA phosphodiesterase 1): biochemical pActivity 4.25

Compound: ML197
